Organism: Homo sapiens
Source: Enrichr library Rummagene kinases
Set type: gene sets mined from supplementary tables of open-access papers
Resource: https://rummagene.com/

Genes (21):
AKT3 CCND1 CDKN1B COL27A1 COL6A3 EGFR EPOR FGFR4 GNG5 GNG5B IGF1 ITGB4 LAMA2 MCL1 NRAS PIK3R3 PPP2R3A RELA STK11 TLR2 VWF

Gene set: PMC7848376-SCT3-10-251-s003.docx-3-PI3K-AKT SIGNALING PATHWAY TARGET GENES N 209 8 AKT1
Study: PMC7848376
